Organism: Homo sapiens
Source: DoRothEA
Confidence scale: A (highest, curated) to E (lowest, predicted from motifs or co-expression)

Confidence C, negative mode of regulation (1):
- MDM2 (MDM2 proto-oncogene)

Confidence C, positive mode of regulation (41):
FHIT CHD9 FHAD1 ANXA11 ADD3 LPAR1 TG DUSP5 PARVB BHLHE40 SMAD7 WBP1L AMPD3 ZMYND8 SH3KBP1 TBC1D14 GAS7 AKAP13 CTIF STAR BCOR ZBTB20 E2F1 HSD3B2 ZHX3
LMBR1 STK40 ALAS1 SERPINE1 CYP17A1 FOXP1 CACNA1C SIK3 SMAP2 LPP RNF220 CDKAL1 RERE CREB3L2 CUEDC1 CCDC6

Transcription factor: NR4A1 (nuclear receptor subfamily 4 group A member 1)
